Organism: Homo sapiens
Source: Enrichr library GeneSigDB
Set type: gene signatures transcribed from tables of published papers
Resource: https://pubmed.ncbi.nlm.nih.gov/22110038/

Genes (19):
FTH1, CST3, TUBA1B, TUBA1A, GM10481, RPL41, PLP1, CKB, PTGDS, CALM3, TUBA1C, MT3, TPT1, AC120869.1, MOBP, APOE, GNAS, UBC, MBP

Set: 12446012-Table1
Study: PMID:12446012
